Compound: PD229223
Species: Homo sapiens
Database: Probes & Drugs

Targets (8):
- CYP1A2 (cytochrome P450 family 1 subfamily A member 2): biochemical pActivity 4.9
- CYP2C19 (cytochrome P450 family 2 subfamily C member 19): biochemical pActivity 5.5
- CYP2C9 (cytochrome P450 family 2 subfamily C member 9): biochemical pActivity 5.55
- CYP2D6 (cytochrome P450 family 2 subfamily D member 6 (gene/pseudogene)): biochemical pActivity 5.4
- CYP3A4 (cytochrome P450 family 3 subfamily A member 4): biochemical pActivity 4.6
- FTL (ferritin light chain): biochemical pActivity 4.5
- LMNA (lamin A/C): biochemical pActivity 5.1
- NPC1 (NPC intracellular cholesterol transporter 1): biochemical pActivity 5.65
